TERB1 (telomere repeat binding bouquet formation protein 1)
Homo sapiens, ChEA3 tissue library, pancreas

Content: genes co-expressed with the factor in samples of this tissue

Co-expressed genes (300):
RPL21P135, TMPRSS11B, RP11-179A10.2, NDUFAF4P2, MS4A10, BCORP1, RP11-354K4.1, RP1-34L19.1, EEF1A1P31, HSP90AB7P, RP11-362F19.2, GAPDHP39, SPATA4, BTBD7P1, SHLD2P1, MS4A2, RHOXF2B, RP1-296G17.3, SLC60A2P1, KB-1980E6.2, MKRN9P, ZNF577, NIFKP4, CNR2, CNDP1,
GDPGP1, UBTFL11, LYPD4, RP13-93L13.2, RP5-994D16.11, LGI1, TMEM239, KIAA1210, ANKUB1, AICDA, BCDIN3D, ALG14, LRRC37A5P, CSF2RA, EYA1, AC083899.1, RP11-503N18.5, ZNF99, WBP2NL, FFAR2, SCYL3, AC010886.2, RPS6P21, PGBD4, IBA57,
FAM76A, H2BC26, ABC7-42418200C9.1, RP11-531F16.3, STAR, RPL10P3, KLLN, EIF2S2P5, ZNF726, RHD, RP11-451G4.2, RP11-628J14.1, SYCP3, RNASEH2B, UBTFL9, ZNF688, AC074141.3, SCRG1, PPIL6, SHCBP1L, CT55, TDRD12, RP11-473P24.2, TNIP3, RPS3AP5,
RPS2P45, RP11-163G10.2, ANKRD45, HTATSF1P1, RP11-113I24.1, MYOG, CD3G, CRB1, AC010733.5, FGF8, ZNF284, CYCSP35, AC091493.1, RP11-494M8.1, AC008686.1, CTD-2538A21.1, RPL23AP19, ZNF723, PCNX2, CCNDBP1, RP11-43P5.1, PPIAL4G, RP11-154D6.2, AKAP17BP, RP11-383G6.4,
MYO3B, AC017078.1, RPL7P36, ENO4, RPL6P21, MTND2P40, DDX6P2, DNAJB5P1, AC004938.5, AC004386.4, GCM1, RBM17P4, CMB9-14B22.1, MTND5P21, HMGB3P5, NDUFB4P2, ZNF66, SULT1A1, ZNF92P2, SHLD2P2, HMGN1P14, FAM110D, RP5-928E24.4, UBE2NL, GPLD1,
NAP1L1P2, CIBAR1P1, FUCA1P1, OR7E21P, RP11-350G24.2, RP11-347H15.2, AFMID, ERHP1, TPT1P12, CTSLP2, AC090453.1, NPM1P14, AC073055.2, CACNG2, CDKL1, CTD-2062F14.2, RPL22P18, OR7E148P, MARK2P8, OR2H2, RP3-341D10.1, ZNF72BP, CTAGE12P, SLC25A48, GPR83,
MTND1P14, DLX6, RP11-104C4.6, SDHCP4, INTS6, MIR9-1HG, RP11-114M5.1, TPT1P11, PCDHB1, DASS-23B5.1, GRM3, EMX2, TUBB4BP7, ZNF492, GPR85, RPGRIP1, MTHFD2P1, LILRA5, RP11-420K14.1, AC073264.10, RP11-15G8.1, RP4-791C19.1, CTD-3233P19.8, ZNF285, RP11-608O8.2,
RPS3AP46, CCNB3P1, RP11-66N5.2, SCUBE1, SUZ12P1, GPATCH2, CELF5, RP13-383K5.4, OFD1P17, PPM1N, RP11-532L16.1, MSX1, MYADML, GAN, SYCP1, LRRC37A, GBP1P1, RP11-21G15.1, RP11-364M6.1, PDGFA, WIF1, AC025263.3, RP11-93O17.2, LMO3, RP4-673D20.6,
CD47, KXD1, RP11-548N1.1, OR8B5P, IL5RA, TTC39C, CCNL2P1, BRD7P1, OR7E55P, OTUD4P1, ZNF733P, RP11-382J24.2, LARP1BP1, CTD-2299E8.1, RP11-159K7.1, RPL7AP69, MTATP8P2, CDY7P, SEC63P2, PRAMEF17, RAD51AP1P1, RP11-480O10.2, AK6P2, VN1R8P, RP11-329N22.2,
GSTA9P, HNRNPA1P28, PPP1R12BP1, RP5-964H19.2, RP11-266E8.2, UBE2HP1, RP11-638L3.4, FARSBP1, RP11-703I16.3, PSMC1P3, MTND4P13, RP11-534I8.1, ADRB1, RPS5P7, RP11-307L3.2, RP6-159A1.2, TBR1, RP1-292B18.1, RP3-455H14.1, SLC35G3, ZNF849P, RP11-1217F2.22, GNAQP1, RP11-883G10.1, ZNF736P11Y,
CTD-3006G17.2, KRTAP5-4, OR7E35P, EFR3B, TSPY5P, IMPDH1P6, NT5C3AP1, AC063976.7, SDAD1P2, RP11-119F7.3, RP11-472B18.1, GSDMA, HNRNPA1P23, RP4-775C13.1, ZNF519P3, SPMIP2, RP11-112N23.1, VEZF1P1, ST13P3, RP11-631M6.3, AC138517.6, RP11-309P22.1, RPS20P35, ERCC4, CDC42SE1,
RP11-342F17.2, IFNL3P1, GTF2IRD2P1, RP11-613H2.2, PPP1R2B, RP11-359H18.2, CFAP53, DCUN1D3, ZNF876P, ZNF680P1, SPATA6, OPRK1, MARVELD2, BNIP3P8, NPM1P11, RP11-792A8.3, MTND5P29, SLC26A4, PEAK3, HNRNPA1P47, ZNF736P1Y, FGF18, TPM4P1, TUBBP2, SRGAP2B
